Transcription factor: AKAP8L (A-kinase anchoring protein 8 like)
Species: Homo sapiens
Database: ChEA3 tissue library, cervix
Content: genes co-expressed with the factor in samples of this tissue

Co-expressed genes (300):
DEAF1, DAZAP1, SIRT6, SARS2, TMEM161A, TAF1C, MAP3K10, SCAP, ATP13A1, CRTC2, PACSIN3, GATA2, THOP1, TRMT1, GTF3C2, AUP1, TIMM44, PTPN23, KLC2, USP19, XAB2, CLCN7, PRKRIP1, CLASRP, TMEM259,
AGAP3, KMT5C, FXR2, FBRSL1, GTPBP3, RNF44, REEP4, USP21, DHX37, DHX30, PELP1, DDX54, PWWP2B, HGS, GPR108, PRR14, ZNF384, PPAN, ALG3, SETD1A, SEMA3B, REPIN1, CBX2, DOT1L, INPPL1,
SLC25A39, ARRDC2, AXIN1, TEX264, POLRMT, NPRL3, MTA1, ATXN2L, SHMT2, TJAP1, SETD1B, NCLN, SF3A2, SSBP4, CYBA, FARSA, DENND4B, RNF123, STX10, SNRNP70, CC2D1A, IFRD2, CSNK1G2, CACTIN, WDR46,
VARS1, BAP1, PITPNM2, GORASP1, KRI1, TSPAN4, TMEM115, MGAT4B, TCEA2, QRICH1, BRPF1, ZC3H3, EIF3G, KCTD15, FLYWCH1, CENPT, PTOV1, ANO8, ABCD1, PNPLA2, RHOT2, PPT2, DGKZ, UBAP2L, EGFL7,
CHERP, UBE2O, PREB, DNM2, DPP7, DDA1, ZNF598, SYVN1, ISOC2, RRP9, ADAMTSL5, DMPK, ULK1, SKIC2, PTGES2, RXRB, EFNA3, MCRS1, MBD6, MAP2K7, RP11-977G19.10, NSMF, C1QTNF12, FLAD1, ZNF282,
DHX38, DNAJA3, OGFR, MAP1S, DCAF15, GHDC, MOGS, RRP1, BABAM1, CLUH, PRICKLE3, CDC37, HCFC1, C1orf159, PHRF1, WASH7P, PKN3, ENKD1, CCS, ST6GALNAC4, NAA80, EHMT2, METTL26, CDC34, GRIN2D,
UBALD1, CCAR2, MAP2K2, SOX12, PIP5K1C, TEAD4, DXO, RHBDD2, AMH, CSK, HMG20B, REXO1, NR2F6, SHARPIN, DPH2, NAGPA, GRINA, NLRX1, ADM5, MED24, UNC119, KMT2B, TMEM214, ZDHHC8, CDK10,
HDAC7, USP20, LRP3, SMARCA4, SPPL2B, TCF3, CNNM3, LIME1, GAS2L1, TRAP1, TMEM132A, PGLS, AKAP17A, FHIP2B, ANKRD13B, HAUS7, BTBD2, PYCR1, NPEPL1, MAFK, NSUN5, ARFGAP1, INO80E, RPAP1, TOMM40,
LONP1, FHOD1, TBC1D25, DDX39A, CCNP, CHID1, ENGASE, SGSM3, CTU2, RNF126, AP3D1, NOB1, PLPPR2, PTBP1, EDC4, RBM10, TIMM17B, PDE6G, MAD1L1, POLG, EIF3B, PRKCSH, SLC25A22, RAP1GAP2, DRC4,
TAFAZZIN, BAG6, AP2A2, MLST8, OTUD5, AARS2, ZNF276, ANAPC2, SRRT, PYGO2, RP4-583P15.15, TRIM28, WNK2, MAU2, PPOX, SUGP1, SCARB1, FURIN, CAPN15, ATXN7L2, ABCA2, POLD1, DDX49, ZMIZ2, TYK2,
ABTB2, SCYL1, TCOF1, ATN1, NDOR1, RAVER1, TSEN54, MCRIP2P1, CDK16, ZDHHC11, SAMD1, BGLAP, PLD3, HSF4, MRPL4, SLC25A6, MFSD12, CCDC137, RAB40C, SLC38A10, FBRS, BRAT1, PCSK4, DVL1, DVL2,
LRP5, DHX34, NOC2L, NFKBIL1, RP13-128O4.3, CCDC154, SCRN2, ARAF, SLC4A2, ZIC2, PPP1R35, SMYD5, AAAS, RELA, GRIN1, KCNQ4, COPE, MED25, TWNK, RNF40, SDF4, RUSF1, RGL3, FBXO31, CUL7
